Organism: Gallus gallus
Source: Gene Ontology annotations
Aspect: molecular function
Evidence codes: IBA biological aspect of ancestor; IDA direct assay; IEA electronic annotation

Genes annotated directly (3):
- BCO1: enables, IDA PMID:10799297; IDA PMID:12468597; IEA; IBA
- BCO2: enables, IBA
- RPE65 (RPE65, retinoid isomerohydrolase): enables, IBA

GO term: beta-carotene 15,15'-dioxygenase activity
Catalysis of the reaction: all-trans-beta-carotene + O2 = 2 all-trans-retinal.
Identifier: GO:0003834
Parent terms: is a oxidoreductase activity, acting on single donors with incorporation of molecular oxygen, incorporation of two atoms of oxygen
